BCL11A (BCL11 transcription factor A)
Homo sapiens, ChEA3 tissue library, heart

Content: genes co-expressed with the factor in samples of this tissue

Co-expressed genes (300):
ESRRG, MTUS2, RNF144A, CORIN, ETV1, LNX2, FAM217B, CDS1, MEF2A, DAAM1, FAM124A, LZIC, POPDC1, SORBS2, ERBB4, ZNF302, YPEL1, STRIP2, LPAR3, FAM81A, MITF, ZNF704, PPP1R3B, PRLR, GAB1,
SLC27A6, GPRIN3, MTSS1, PHACTR3, LIN9, FMR1, BKGD, RBM24, FRMD4B, PPP2R5C, TOP2B, C2orf68, CACNB2, CEP57, RP11-415I12.2, FZD1, TBX20, LDLRAD4, ITSN2, HACD1, CNOT11, CEP70, STOX2, SLITRK6, GAS2,
WEE1, ELF2, LRRC10, MARCHF11, CDCA7L, HEY2, KCNQ3, CYP39A1, EPM2AIP1, TRMT9B, KCNA4, CSRNP3, QKI, SKA2, PRRG3, HSF2, SUB1, COG5, MATCAP2, FANCL, RNF150, ARL5A, RNF207, EDNRA, FBXL7,
TNNI3K, MICAL3, CHN1, TSC22D2, CXADR, SPHKAP, TMEM106B, DENND1B, HDIP1, CLEC2D, SAMTOR, SMYD1, GPRASP3, ATE1, PLAG1, COL21A1, HSDL1, MPDZ, TBC1D4, ACYP1, PPP1R3C, FOLH1, SIPA1L2, SP4, PLCXD3,
KLHL13, VPS35, COA5, LIN7A, UFL1, PCDH20, DZIP3, RCSD1, SLK, NLGN1, PRKAR2A, WDSUB1, GM2A, CTNNA3, PRDM11, SLF1, DPY19L1P1, AFAP1L1, ABI2, SAP30L, UNC45B, PPP1R9A, GAS2L3, CAB39L, SYDE2,
ZNF436, PLCL2, USP28, RP11-849F2.7, BARD1, SH3BGR, STXBP6, ABHD18, SENP7, SETDB2, AGL, LRRC28, PPP1R14C, PAIP2B, TMEM163, SFMBT1, MLF1, KRABD2, SLAIN1, L3MBTL4, ERMP1, TRPC6, CASZ1, CACNA1C, DGKH,
POPDC2, PKN2, DLG2, C3orf70, ZNF542P, ZBTB44, MGST3, QRSL1, MRPS30, ARL14EP, PJA2, PLEKHA7, SOSTDC1, RCHY1, PABPC4L, PPARGC1A, KLF12, KBTBD7, CTNND2, PLN, C9orf72, FILIP1, SLC25A40, B3GALNT1, FGF12,
ACSS3, SNRNP48, CPEB3, CHRM2, PRDM16, TOMM70, BBIP1, ANK2, COL6A6, IL17RD, ATF7IP, ATP1B1, PPP2R5A, ZNF697, IL1RAPL1, KLHL24, STRN, TMEM170B, DNAJC18, FGF18, PRND, NECAB1, KMT5B, DCHS1, FAM110B,
ZNF367, NFATC2, SCCPDH, PALM2AKAP2, FGF9, SHROOM3, FGF13, ULK2, PEG3, ENPEP, GCFC2, RBMS1, COA1, TCEAL7, ZFX, ZBTB10, FIGN, STK39, MARCHF6, PCCA, PANK1, AGO4, MB21D2, PTBP2, PDLIM5,
PPP1CB, ATP8A2, OLFML2A, SPIN1, IVNS1ABP, YIPF6, ZFYVE16, GCNT2, ASCC1, UBR7, PSD3, S1PR3, INPP4B, FBXO21, RIPOR2, SOBP, MTARC2, GPBP1, PPP2R3A, SMAP1, HOMER1, CCDC141, RSBN1, RAPGEF2, LARP1B,
MGAT5, CEP43, ARHGEF9, RAD1, CYP2R1, ZC2HC1A, LRATD2, PBX1, CRIPT, DNAJC21, DENND5A, POPDC3, LRRCC1, CLPX, ZNF827, ADGRL3, TSPAN2, GABRB2, PCP4L1, NADK2, PHACTR1, RAVER2, GUCY1A2, NRK, SWT1,
SUZ12, MTPAP, HAND2, UBE2D3, IMMP1L, NUCKS1, REPS1, KIF21A, LCLAT1, PBK, NPNT, RCOR3, XPO4, PWWP3B, N4BP2, STK33, SSBP2, DMAC1, NAA30, KBTBD3, LYSMD1, NAB1, B4GALNT3, HIF3A, CIMAP3
